GTEx Muscle 20-29 vs 30-39
Homo sapiens, Enrichr library GTEx Aging Signatures 2021

Set type: genes differentially expressed between older and younger samples
Resource: https://gtexportal.org/

Up-regulated or higher (250):
ABCC3, ACTA2-AS1, ACTC1, ADAM12, ADAMTS16, ADCY8, ADGRA1, ADGRF5P1, ADIPOQ, ALDH3A1, ALLC, ALX4, AMY2A, ANGPT4, ANKRD20A11P, ANO3, APOE, AREG, ARHGAP36, ARSL, ASPDH, BCAP31P2, BMP3, BTNL8, C16orf95-DT,
C4A, C6, CAPN11, CASP12, CCDC178, CCL13, CCL23, CCN1, CCNA1, CD109-AS1, CDH22, CDKN2A, CECR3, CELA3A, CELA3B, CHAD, CHI3L1, CHRNA1, CHRND, CHRNG, CIDEC, CLPS, CLVS1, CNTNAP4, COL11A1,
COL19A1, COL20A1, COL25A1, COMP, CPA1, CPA2, CPB1, CRP, CTRB1, CTRB2, CUX2, CYP11B1, CYP1A1, CYP21A2, CYP26B1, CYP2A6, DBX2, DDX43, DLEU7, DNAH11, ECRG4, EDA2R, EFCAB7, EFNA5, ELAVL2,
ERI3-IT1, ERICH3, EXOC3L4, FAM184B, FAM225B, FAM237B, FAM90A1, FCER2, FDXR, FGF13-AS1, FMO1, FOXI2, FST, GALNTL6, GCGR, GDA, GDF15, GDF6, GDNF, GLIS1, GLYAT, GOLGA8M, GOLGA8Q, GOLT1A, GP2,
GPC3, GPR27, GRIA2, GSC, GYG2, GYG2P1, HCN1, HHIPL2, HP, HS6ST3, HSD3B2, HSD52, HSF2BP, INS, INSC, ITGA10, KCNJ3, KLB, KRT8P11, KRTAP19-3, KY, LCMT1-AS2, LCN12, LCNL1, LEP,
LGALS12, LINC00574, LINC00589, LINC01117, LINC01133, LINC01238, LINC01291, LINC01485, LINC02110, LINC02449, LINC02875, LIPF, LLPH-DT, LMO3, LNCTAM34A, LOC100507403, LOC100653233, LOC101927023, LOC101927793, LOC101928850, LOC105371022, LOC105371267, LRRC4C, LRRIQ1, LRRTM3,
LTK, MAFTRR, MAGEE2, MDFI, MED12L, MFAP2, MMP23A, MTND4P23, MUSK, MYB, MYBPH, MYH8, MYMK, MYO16, MYO3A, NGFR, NHLH2, NME9, NUP62CL, NUPR2, NYAP2, OCA2, OPRK1, OSTN, PCDH10,
PCDH20, PCK1, PCLO, PHF21B, PLAAT2, PNLIP, PNLIPRP1, PNMA8A, PNPLA3, POU4F1, PRND, PRPH, PRR32, PRSS1, PRSS2, PRSS35, PRUNE2, PSD2, PTCHD4, PTGIR, PWRN1, PYHIN1, RARRES2, RB1-DT, RBP4,
REG1A, REG1B, RFX8, RHBDL1, RHOXF1-AS1, ROBO2, RPSAP44, SAA1, SAA2, SAA4, SACK1B, SCAT8, SCD, SCIN, SCML4, SCN5A, SEMA3D, SFRP2, SIM1, SLC16A6, SLC19A3, SLC47A2, SLC4A9, SLC6A10P, SLPI,
SNAP91, SP5, SPINK1, SPMIP2, SPOCK3, STAP1, STPG2, SYT14, TACR1, TBC1D3L, TEKT3, TEX41, TM4SF19-AS1, TMEM105, TMEM119, TRAM1L1, TRIM46, TSPAN10, TXLNGY, UNC13C, VMO1, VWC2L, WNT6, XDH, XPNPEP2

Down-regulated or lower (250):
ACTA1, ACTN3, APOBEC3A, APOL4, AQP9, ARG2, ARHGAP40, ASTN1, ATRNL1, BARX2, BSG-AS1, BSN-DT, C1orf210, CA14, CALML6, CARTPT, CASP14, CASP16P, CBLC, CCDC144A, CD177, CEACAM6, CFAP95, CGA, CHRM2,
CISH, CKB, CLEC12A, CLEC2L, CLEC4F, CLIC6, CMTM5, CPA4, CPLX2, CRYM, CXCL11, CXCR1, CXCR2, CYP27C1, CYSLTR2, DBF4P2, DCD, DDIT4L, DHRS7C, DLGAP2-AS1, DMRT2, DSG1, ECEL1, EFR3B, FABP3,
FABP7, FCGR1BP, FCGR3B, FENDRR, FFAR2, FGF16, FLG2, FOXN4, FXYD4, FZD4-DT, GABBR2, GADL1, GAS2L2, GFAP, GJB3, GJB6, GLUL, GLULP4, GPCPD1, GPR18, GSTM1, H1-4, H2AC18, H2AC8, H2BC6,
H2BC8, HAS1, HBG2, HES6, HMGB1P39, HMOX1, HOXA11-AS, HOXA13, HSPA6, IGFN1, IL1R2, KBTBD8, KCNQ1-AS1, KIF25, KIF5C, KLK7, KLRC3, KPRP, KRT1, KRT2, KRT23, KRT77, KRTDAP, LAMB4, LGALS17A,
LGI3, LILRA5, LINC00311, LINC00545, LINC01954, LINC02160, LINC02207, LINC02864, LINC02910, LOC100128164, LOC100418723, LOC100421093, LOC100506405, LOC100507384, LOC100887072, LOC284379, LORICRIN, LRRC37A6P, LYPD6B, LYZ, MAGI1-IT1, MAP1LC3C, MCEMP1, METTL21EP, MGAM2,
MIR1-1HG, MIR646HG, MOBP, MT1A, MTRNR2L10, MYBPC3, MYH2, MYH7, MYL1, MYL2, MYL3, MYL7, MYLK4, NAV2-AS2, NDUFB4P12, NDUFV1-DT, NEFL, NEU4, NFE2, NKX3-2, NPPC, NPR3, NTMT2, NTSR2, NUAK2,
OPALIN, OPRD1, OR51E1, OR7E29P, OR7E46P, OSBPL3, P4HA1, PAQR4, PAQR9, PAQR9-AS1, PCARE, PCP4, PDE6A, PERM1, PITPNM1, PLIN2, POF1B, POTEE, POTEJ, POU5F1P4, PPDPFL, PRKAR1B-AS2, PROK2, PRSS21, PRSS42P,
PSMC1P4, PSMD12P1, PTPN3, PTPN5, PTPRT, REP15, RIIAD1, RN7SL251P, RN7SL263P, RN7SL431P, RN7SL444P, RNF17, RNU6-4P, RPL12P8, RPL19P5, RPL27P10, RPL34P5, RPL7P6, RPS27AP11, RPS4XP5, RPS5P4, RPS6P26, RPSAP16, RTP2, RUNDC3A,
S100A12, SCNN1G, SELL, SERPINB5, SFTPA1, SFTPB, SFTPC, SIK1, SLC13A5, SLC16A3, SLC25A30, SLC29A4, SLC5A1, SLURP1, SMCO1, SMIM9, SNCB, SNORA1, SNORA60, SOCS2-AS1, SOCS3-DT, SOWAHB, SPRR2E, SPTA1, STAC2,
SULT2B1, SUPT16HP1, SYT13, TBC1D3E, TFCP2L1, TIGIT, TLCD3B, TLR8, TMC1, TMCC2, TMEM14EP, TMEM70, TNF, TNKS2-DT, TNNI1, TPM3, TSIX, TTC22, TUBA1C, USP32P1, VHLL, VHRT, VNN2, XIST, ZNRF3-AS1
